Organism: Homo sapiens
Source: Harmonizome dataset HMDB Metabolites of Enzymes
Set type: metabolite
Association: protein-metabolite associations by manual literature curation
Measurement: association by literature curation

Genes (34):
MOGAT1, CD36, CPT1B, APOC3, LIPC, PNPLA4, LPL, LIPA, CES1, CPT2, CPT1A, PNPLA3, LIPG, PNLIPRP1, CETP, APOE, PNLIPRP2, MGLL, PNLIP, SLC27A1, LIPF, APOA1, MOGAT2, CEL, MTTP,
APOA5, APOB, LIPE, APOA4, PLB1, P4HB, DGAT2, DGAT1, MOGAT3

Gene list: TG(22:4(7Z,10Z,13Z,16Z)/22:6(4Z,7Z,10Z,13Z,16Z,19Z)/20:5(5Z,8Z,11Z,14Z,17Z))
Link: http://www.hmdb.ca/metabolites/HMDB54897
